regulation of insulin receptor signaling pathway
Homo sapiens, Gene Ontology annotations

Any process that modulates the frequency, rate or extent of insulin receptor signaling.

Identifier: GO:0046626
Synonyms: regulation of insulin receptor signalling pathway
Parent terms: is a regulation of signal transduction
Regulates: regulates insulin receptor signaling pathway
Child terms with annotated genes: negative regulation of insulin receptor signaling pathway (40); positive regulation of insulin receptor signaling pathway (20)
Aspect: biological process
Evidence codes: IDA direct assay; IEA electronic annotation; IMP mutant phenotype; ISS sequence or structural similarity

Genes annotated directly (11):
- FFAR3 (free fatty acid receptor 3): involved in, ISS
- FUT7 (fucosyltransferase 7): involved in, IMP PMID:17229154
- MZB1 (marginal zone B and B1 cell specific protein): involved in, ISS; IEA
- NUCKS1 (nuclear casein kinase and cyclin dependent kinase substrate 1): involved in, ISS (occurs in hypothalamus; part of intracellular glucose homeostasis); IEA
- OGT (O-linked N-acetylglucosamine (GlcNAc) transferase): involved in, IDA PMID:18288188
- PTPN1 (protein tyrosine phosphatase non-receptor type 1): involved in, IEA
- RARRES2 (retinoic acid receptor responder 2): involved in, IEA
- SESN3 (sestrin 3): involved in, IEA
- SIK2 (salt inducible kinase 2): involved in, ISS
- TSC2 (TSC complex subunit 2): involved in, ISS
- VWA2 (von Willebrand factor A domain containing 2): involved in, IMP PMID:15699509

Further genes annotated to more specific terms (56):
- AHSG (alpha 2-HS glycoprotein)
- CTSD (cathepsin D)
- PIP4K2A (phosphatidylinositol-5-phosphate 4-kinase type 2 alpha)
- PTPN2 (protein tyrosine phosphatase non-receptor type 2)
- CUL7 (cullin 7)
- PTPN11 (protein tyrosine phosphatase non-receptor type 11)
- IGF2 (insulin like growth factor 2)
- TRIB3 (tribbles pseudokinase 3)
- SORL1 (sortilin related receptor 1)
- MIR107 (microRNA 107)
- RPS6KB1 (ribosomal protein S6 kinase B1)
- MIR103A1 (microRNA 103a-1)
- BLVRB (biliverdin reductase B)
- MIR1271 (microRNA 1271)
- MAPKAP1 (MAPK associated protein 1)
- IRS1 (insulin receptor substrate 1)
- OSBPL8 (oxysterol binding protein like 8)
- PAK1 (p21 (RAC1) activated kinase 1)
- FBXW8 (F-box and WD repeat domain containing 8)
- PRKCB (protein kinase C beta)
- MIR15B (microRNA 15b)
- LEP (leptin)
- SLC27A4 (solute carrier family 27 member 4)
- PIP4K2B (phosphatidylinositol-5-phosphate 4-kinase type 2 beta)
- SIRT1 (sirtuin 1)
- GKAP1 (G kinase anchoring protein 1)
- SORBS1 (sorbin and SH3 domain containing 1)
- UCN2 (urocortin 2)
- ZBTB7B (zinc finger and BTB domain containing 7B)
- PRKCQ (protein kinase C theta)
- MSTN (myostatin)
- SOCS1 (suppressor of cytokine signaling 1)
- PRKCZ (protein kinase C zeta)
- MIR195 (microRNA 195)
- KANK1 (KN motif and ankyrin repeat domains 1)
- GRB14 (growth factor receptor bound protein 14)
- INS (insulin)
- INPP5K (inositol polyphosphate-5-phosphatase K)
- PIP4K2C (phosphatidylinositol-5-phosphate 4-kinase type 2 gamma)
- GSK3A (glycogen synthase kinase 3 alpha)
- IL1B (interleukin 1 beta)
- C1QTNF12 (C1q and TNF related 12)
- PRKAA1 (protein kinase AMP-activated catalytic subunit alpha 1)
- MTOR (mechanistic target of rapamycin kinase)
- GRB10 (growth factor receptor bound protein 10)
- ENPP1 (ectonucleotide pyrophosphatase/phosphodiesterase 1)
- PTPRE (protein tyrosine phosphatase receptor type E)
- SNX5 (sorting nexin 5)
- TNS2 (tensin 2)
- NCK1 (NCK adaptor protein 1)
- PRKCD (protein kinase C delta)
- ERFE (erythroferrone)
- RBX1 (ring-box 1)
- ADIPOR1 (adiponectin receptor 1)
- PID1 (phosphotyrosine interaction domain containing 1)
- NR1H4 (nuclear receptor subfamily 1 group H member 4)
